Organism: Danio rerio
Source: Gene Ontology annotations
Aspect: biological process
Evidence codes: IEA electronic annotation

Genes annotated directly: involved in, IEA (4):
- inaa (internexin neuronal intermediate filament protein, alpha a)
- inab (internexin neuronal intermediate filament protein, alpha b)
- neff2 (neuronal intermediate filament family member 2)
- nefla (neurofilament light chain a)

GO term: postsynaptic intermediate filament cytoskeleton organization
A process that is carried out at the cellular level which results in the assembly, arrangement of constituent parts, or disassembly of cytoskeletal structures comprised of intermediate filament and their associated proteins in the postsynaptic cytoskeleton.
Identifier: GO:0099185
Parent terms: is a intermediate filament cytoskeleton organization; is a postsynaptic cytoskeleton organization
